Organism: Homo sapiens
Source: ChEA3 tissue library, upper GI
Content: genes co-expressed with the factor in samples of this tissue

Co-expressed genes (300):
SYNE3, RBMX, CTD-2207O23.12, RABGGTB, ANO2, FOXO3B, RP11-295K3.1, AP000563.2, RPS13P2, FSHR, SPATA31F1, OR13D1, NUS1P3, RP11-701H24.9, AC104131.1, RAP2CP1, RP11-173E2.1, RHOQP3, MPRIPP1, ACTN4P1, CYP2D8P, P2RY12, FZD4, RP11-887P2.3, GUCA1B,
BLTP3A, LGMNP1, TRO, RPL23A, MTND4LP30, KRT8P39, FAM120A2P, RP11-805F19.4, HAUS6P1, PPP1R16B, GJD3, RPL7P9, SIAE, RCC2P4, RP11-514O12.4, NEDD8-MDP1, VIT, AAK1, SVIL2P, NOP56, RP11-295B17.6, NR2C2, ACP2, SERPINA5, LAMA2,
CSKMT, PLXNA4, MRC1, HMGN2P3, DDX39B, KCNAB1, MTCO1P12, ZNF75A, NOP58, NOP53, GNPTAB, CDC5L, NRGN, WBP1, MTRNR2L4, ADCY9, EEF1A1P14, GJC1, AOX1, UBAP2, KCNMB3P1, ZNF641, GNL3, SCAND3, C2,
H2BC21, DKC1, CTD-2319I12.10, HNRNPLP2, CD5, RP11-101E3.5, RPL17, IGSF9B, SPATA21, NDUFS7, RANBP1, RPL21, INKA2, ZNF783, CYP2D7, FSD2, F8A2, TGFBR1, RPS4XP22, MTCO1P42, CDS2, CCAR1, TMC5, LRRC37A17P, NPM1P14,
BANF1P3, KIAA0513, RP11-544O24.2, ENO1P4, DOCK4, MUS81, ABHD6, AC090498.1, SHC3, COX7C, TM2D1, RPL6P27, NOTO, EEF1A1P38, SNHG32, TMEM63C, LIPJ, FBXO31, ATP5MK, RP3-354N19.3, TMEM107, EIF4A2, PHB2, STAT5B, C4B_2,
GGT1, POFUT4, PCDHGA7, CTC1, DNM1P47, PLB1, AOC4P, TAF1D, UBAP2L, TLR8, ABCC9, PTPRJ, APBB1IP, MTND5P11, DOCK6, RP11-760D2.13, EEF1A1P5, HES7, RASEF, C19orf48P, MECP2, APOD, RP11-972K6.1, UGT2B10, FPR3,
ZNF705A, C19orf44, MTO1, RP11-490H24.5, SFXN5, DPP9, RP11-1217F2.9, F8, MTND5P12, RP5-1119A7.11, RPL5P1, YME1L1P1, RP11-261C10.8, BDH2P1, DYNLL1P3, FKBP4P6, RP5-972B16.2, PODN, TEX101, RACK1, AP000654.5, RP11-665C16.9, HPS6, RP11-212P7.1, RPL7P21,
PIK3R3, DNAJC19P9, C3, PNRC2P1, ASIP, IGHV3-13, GFOD1, RP11-548K23.11, MAGED4, PNMA2, DCLK1, RAB43P1, ATP6V1B2, CTD-2192J16.24, VPS53, CTAGE9, CH17-385C13.2, TNFSF13B, CC2D1B, NOCT, KLF13, CASZ1, SUSD1, PGAM4, FCGR2C,
KB-67B5.12, GIMAP8, ATXN3, ADCY3, ARPC3P1, CCNL1, OPN1SW, PNPLA6, SBNO1, AGTR1, AKAP3, SHF, VMP1, CDON, SCARA5, MR1, RP11-302B13.5, PTPRB, PCDHGC5, RP11-320L11.2, F13A1, PTPRS, KLF7, SNHG33, CD163,
MXRA7, RP11-162P23.2, CH17-64J14.4, MRPS12, SLIT3, SYS1-DBNDD2, TSPAN11, INMT, SLC36A1, IRAK3, YY1AP1, ZMYM2, ZNF611, PKD1P5, ADGRG3, ZBTB8B, FCAR, NPR1, PKP4, SLC1A7, LNPEP, SNX19, ABCA9, NEGR1, ABCA1,
MTHFR, AFMID, KANSL1L, ZCCHC14, H4C5, MTND4P12, CHL1, CFLAR, ZNF570, HS6ST1P1, CD209, RNFT2, FBXL14, SUDS3P1, HEATR5A, MKX, YWHAZP3, TMEM170B, UBE4B, KLHL42, KCNJ2, RP11-849F2.10, RANBP17, AC009065.1, ZFYVE9,
ZNF638, DGCR8, MS4A6A, RP1L1, RP11-231C18.3, IL6R, CSNK2A3, MGAT4A, RP11-454F8.2, ETS1, RPL3, TRIM39, USP44, CHIA, IRS2, FAM241A, NXPH3, RTL1, SAP30L, RP11-64B16.2, FGF23, MT1JP, SEC22C, PCNX1, SLC25A16

Transcription factor: ZNF429 (zinc finger protein 429)
